# mitotic sister chromatid cohesion

Organism: Danio rerio
Source: ZFIN single-gene phenotypes, by affected structure or process
Aspect: biological process

The cell cycle process in which the sister chromatids of a replicated chromosome are joined along the entire length of the chromosome, from their formation in S phase through metaphase during a mitotic cell cycle. This cohesion cycle is critical for high fidelity chromosome transmission.

Genes whose perturbation gives this phenotype (2):
- smc3 (structural maintenance of chromosomes 3): (process quality) AB + MO6-smc3 ZDB-PUB-070629-1
- rad21a (RAD21 cohesin complex component a): (process quality) rad21a<nz171/nz171> (AB) ZDB-PUB-070629-1; (process quality) AB + MO2-rad21a ZDB-PUB-070629-1

Identifier: GO:0007064
Parent terms: is a sister chromatid cohesion
